Compound: EBPC
Species: Homo sapiens
Database: Probes & Drugs

Targets (18):
- CYP2C19 (cytochrome P450 family 2 subfamily C member 19): biochemical pActivity 4.8
- MEN1 (menin 1): biochemical pActivity 4.4
- AKR1B1 (aldo-keto reductase family 1 member B): biochemical pActivity 6.58
- TP53 (tumor protein p53): biochemical pActivity 4.8
- MAPT (microtubule associated protein tau): biochemical pActivity 4.55
- ALOX15 (arachidonate 15-lipoxygenase): biochemical pActivity 5.6
- CYP1A2 (cytochrome P450 family 1 subfamily A member 2): biochemical pActivity 6.0
- KMT2A (lysine methyltransferase 2A): biochemical pActivity 4.4
- CYP2D6 (cytochrome P450 family 2 subfamily D member 6 (gene/pseudogene)): biochemical pActivity 4.5
- AMPC: biochemical pActivity 4.0
- ALOX12 (arachidonate 12-lipoxygenase, 12S type): biochemical pActivity 4.55
- ATM (ATM serine/threonine kinase): biochemical pActivity 5.95
- CYP2C9 (cytochrome P450 family 2 subfamily C member 9): biochemical pActivity 5.4
- HSD17B10 (hydroxysteroid 17-beta dehydrogenase 10): biochemical pActivity 4.5
- CYP3A4 (cytochrome P450 family 3 subfamily A member 4): biochemical pActivity 4.8
- KDM4E (lysine demethylase 4E): biochemical pActivity 5.15
- AKR1A1 (aldo-keto reductase family 1 member A1): biochemical pActivity 5.44
- MAPK1 (mitogen-activated protein kinase 1): biochemical pActivity 4.9
